iModulon: Zur-1 iModulon
Species: Pseudomonas aeruginosa PAO1
Database: iModulonDB, dataset precise411
Regulator: Zur or Cobalamin
Function: Zinc uptake
Category: Metal Homeostasis
Overlap with the known regulon: precision 44%, recall 20%
Method: independent component analysis of an RNA expression compendium
Expression variance explained: 0.10%

Member genes:
- nrdG (PA1919): class III (anaerobic) ribonucleoside-triphosphate reductase activating protein NrdG [Post-translational modification, protein turnover,and chaperones]
- nrdD (PA1920): anaerobic ribonucleoside triphosphate reductase [Nucleotide transport and metabolism]
- PA1921: hypothetical protein [Secondary metabolites biosynthesis, transport, and catabolism]
- PA1922: TonB-dependent receptor [Inorganic ion transport and metabolism]
- PA1923: cobaltochelatase subunit CobN [Coenzyme transport and metabolism]
- PA1924: hypothetical protein [Intracellular trafficking, secretion, and vesicular transport]
- PA2911: TonB-dependent receptor [Inorganic ion transport and metabolism]
- PA2912: ABC transporter ATP-binding protein [Coenzyme transport and metabolism]
- PA2913: hypothetical protein [Inorganic ion transport and metabolism]
- PA2914: ABC transporter permease [Inorganic ion transport and metabolism]
- PA3600: 50S ribosomal protein L36 [Translation, ribosomal structure and biogenesis]
- PA3601: 50S ribosomal protein L31 type B [Translation, ribosomal structure and biogenesis]
- PA4063: hypothetical protein [Inorganic ion transport and metabolism]
- PA4834: hypothetical protein [Amino acid transport and metabolism]
- PA4835: hypothetical protein [Function unknown]
- PA4836: hypothetical protein [Post-translational modification, protein turnover,and chaperones]
- PA4837: hypothetical protein [Cell wall/membrane/envelope biogenesis]
- PA4838: hypothetical protein [Function unknown]
